BACH1::MAFK
Mus musculus, Enrichr library JASPAR PWM Mouse 2025

Set type: genes with a predicted binding motif of a transcription factor near the promoter
Resource: https://jaspar.elixir.no/

Genes (2499):
2900026A02Rik, Aacs, Aadacl3, Aadacl4, Aagab, Aamdc, Aamp, Aar2, Aars2, Aasdh, Abat, Abca7, Abca8b, Abcb10, Abcb1b, Abcb6, Abcb8, Abcb9, Abcc12, Abcd4, Abcf3, Abhd1, Abhd12b, Abhd16b, Abhd17a,
Abhd3, Abi3, Abl1, Ablim1, Acaa1a, Acad10, Acad9, Acbd3, Acbd7, Acer1, Ackr2, Acod1, Acot1, Acot8, Acot9, Acp4, Acrv1, Acsl1, Acsl5, Acss1, Actl7a, Actn3, Actr10, Actr2, Acvr1b,
Adad2, Adam12, Adam7, Adam9, Adamts16, Adamts1, Adamts9, Adamtsl2, Adat3, Adck2, Adck5, Adcy1, Adcy8, Add3, Adgb, Adgre5, Adgrf1, Adgrf4, Adgrg1, ADH1B, Adh7, Adprs, Adrm1, Agap2, Agbl1,
Agfg1, Agpat1, Agrn, Ahnak, Ahr, Ahsa1, Aifm2, Aimp2, Aipl1, Aire, Ak1, Ak8, Akap14, Akap17a, Akr1a1, Akr1b10, Akt2, Aldh16a1, Aldh1a1, Aldh3b2, Aldh7a1, Aldob, Aldoc, Alg6, Alg8,
Alkbh2, Alox12b, Alpk3, ALPP, Alyref, Amer2, Amigo2, Amotl1, Amtn, Anapc15, Anapc16, Ang, Angel1, Angptl4, Ankhd1, Ankrd13a, Ankrd37, Ankrd40cl, Ankrd9, Anks3, Ano1, Ano7, Anxa1, Anxa2, Anxa4,
Aoc1, Aox1, Ap1b1, Ap1g1, Ap3m1, Ap4s1, Apcdd1, Hap1, Aph1b, Apip, Aplnr, Apoc4, Apof, Apol6, Apol7a, Aqp11, Aqp2, Aqp4, Arap1, Arap3, Arhgap15, Arhgap40, Arhgap44, Arhgap8, Arhgap9,
Arhgdib, Arhgef10l, Arhgef16, Arhgef37, Arhgef6, Arid3c, Arl11, Arl2, Arl4d, Arl5c, Armc10, Armc12, Armc5, Armc9, Armh2, Arrb2, Arrdc1, Arsi, Arsj, Artn, Asap1, Asap3, Asb14, Asb17, Ascc1,
Asdurf, Asic3, Asl, Asprv1, Ass1, Atf4, Atg101, Atg4a, Atg9b, Atosb, Atp10a, Atp13a5, Atp1a4, Atp1b4, Atp2a1, Atp2c2, Atp5mj, Atp5po, Atp6v0a1, Atp6v0a2, Atp6v0a4, Atp6v0d1, Atp6v1d, Atp6v1g1, Atpaf1,
Atxn7l2, Auts2, Awat1, Azin1, B3gnt4, B3gnt5, Bach2, Bahcc1, Bbln, Bbs12, Bbs2, Bcan, Bcl2a1a, Bcl6b, Bcl7b, Bco1, Bco2, Bdkrb1, Bdp1, Bean1, Best3, Bex4, Bhlhe22, Blnk, Bloc1s2,
Bloc1s3, Bmp10, Bmpr1b, Bmpr2, Bnip3, Bnipl, Boc, BOLA2B, Borcs8, Bphl, Bpifa1, Bpifa3, Bpifb4, Bpnt1, Bpnt2, Brd3, Brox, Bsnd, Btbd17, Btbd3, Bud31, C1ql2, C1qtnf1, C1qtnf12, C1qtnf2,
C1s1, C2cd4c, C4a, C5ar2, Ca12, Ca14, Cabcoco1, Cabp4, Cacna1c, Cadm1, Calcoco1, Calml3, Calml4, CALML5, Caly, Camkmt, Camsap2, Capn10, Capn12, Capn2, Capn9, Capsl, Capstert, Card19, Carhsp1,
Carns1, Ca3, Casp12, Castor1, Catsper2, Catsperb, Cavin1, Cavin2, Cbfa2t3, Cbll1, Cbr1, Cby3, Cc2d1b, Ccdc12, Ccdc154, Ccdc158, Ccdc17, Ccdc170, Ccdc179, Ccdc188, Ccdc200, Ccdc201, Ccdc33, Ccdc42, Ccdc62,
Ccdc68, Ccdc78, Ccdc80, Ccdc85c, Ccdc88c, Ccdc90b, Ccl2, CCL21, Ccl27a, Ccl5, Ccl8, Ccn5, Ccnd3, Ccng2, Ccnt1, Ccr1, Ccser2, Cct4, Cct6b, Cd160, Cd164l2, Cd1d1, Cd200r1, Cd209a, Cd209b,
Cd27, Cd300lb, Cd300lf, Cd300lg, Cd302, Cd34, Cd4, Cd46, Cd5, Cd55, Cd59a, Cd5l, Cd7, Cd79a, CD8B2, Cdc20b, Cdc26, Cdc34, Cdc37l1, Cdc42ep2, Cdc42se1, Cdc5l, Cdc7, Cdca3, Cdca5,
Cdcp1, Cdh17, Cdh23, Cdh26, Cdk14, Cdk15, Cdk19, Cdk2ap1, Cdkl3, Cds2, Cdsn, Ceacam19, Cebpb, Cela1, Cela3a, Celf2, Cemip2, Cep112, Cep128, Cep164, Cep170b, Cep295, Cep83, Ces1g, CES2,
CES3, Ces5a, Cfap107, Cfap126, Cfap300, Cfap54, CFC1B, Chac1, Champ1, Chd6, Chi3l1, Chia1, Chmp2a, Chmp6, Chp2, Chrdl1, Chrm4, Chrna4, Chst12, Chst13, Chst4, Cidec, Cilp, Cimap1a, Cimip1,
Cimip2a, Cip2a, Cirbp, Ciroz, Cish, CIST1, Ckm, Cks1b, Clasp1, Clca2, Clcn4, Clcnka, Cldn1, Cldn18, Cldn19, Cldn20, CLDN34, Cldn6, Cldnd2, Clec1a, Clec2d, Clec2l, Clec4a2, CLEC4C, Clhc1,
Clip3, Clip4, Clspn, Clstn1, Cltb, Cma1, Cmas, Cmbl, Cmklr1, Cmpk2, Cmtm1, Cnga4, Cngb1, Cnih3, Cnksr1, Cnot12, Cnpy3, Cnpy4, Cnrip1, Cntf, Cntn6, Cntnap2, Col16a1, Col6a3, Col6a5,
Col9a2, Colec12, Commd9, Comtd1, Cops8, Coq5, Coq8a, Corin, Cox14, Cox16, Cox4i2, Cox5b, Cpa1, Cpa4, Cpne2, Cpne6, Cpne9, Cpsf3, Cpsf6, Cpt1c, Crabp2, Cracr2b, Cramp1, Crcp, Creb3l3,
Creb3l4, Creg1, Crh, Crispld2, Crocc2, Crppa, Cry2, Cryba2, Crybb3, Crybg1, Crym, Cs, Csdc2, Csf1r, Csf3, Csta1, Cstf2, Cstl1, Cstpp1, CT45A10, CTAG1B, Ctdspl2, Ctnnal1, Ctsd, Ctso,
Ctsz, Cttn, Cttnbp2, Ctxn3, Cul9, Cuzd1, Cwc22, Cx3cr1, Cxadr, Cxcl10, Cxcl13, Cxcl3, Cxcl5, Cxcr1, Cxcr5, Cxxc1, Cyb561, Cyb5r4, Cyp19a1, Cyp1a1, Cyp20a1, Cyp27b1, CYP2A7, CYP2F1, Cyp2r1,
CYP3A5, CYP4F12, CYP4F8, Cyp4x1, Cyp8b1, D130043K22Rik, D2hgdh, Daam1, Dact3, Dag1, Dagla, Daglb, Dapl1, Dazap2, Dbh, Dcaf12l2, Dcps, Dctn3, Dcun1d1, Dcun1d4, Ddi1, Ddias, Ddit3, Ddit4, Ddn,
Ddx18, Ddx3x, Ddx41, Ddx46, Ddx56, Cr2, Defa6, DEFB119, DEFB121, DEFB129, DEFB132, DEFB4B, Degs2, Dennd1b, Deup1, Dffa, Dgke, Dhh, Dhrs7, Dhrs7c, Dhx34, Disc1, Dixdc1, Dkk4, Dkkl1,
Dlgap3, Dlx4, Dmd, Dmpk, Dnaaf1, Dnaaf6, Dnaaf8, Dnah2, Dnah3, DNAH7, Dnai3, Dnaja3, Dnajb1, Dnajb12, Dnajb8, Dnajc18, Dnajc5, Dnajc7, Dnal4, Dnase1l1, Dnase1l3, Dnase2a, Dner, Dnmbp, Dnmt3b,
Dpcd, Dpep2, Dpep2nb, Dph2, Dph6, Dph7, Dpm3, Dpp10, Dpy19l2, Dpysl2, Dpysl4, Drc10, Drd5, Dsc3, Dsg1a, Dtd1, Dtx4, Dydc1, Dync1i2, Dync1li2, DYNLT1, DYNLT2, Dyrk1b, Dytn, Dzip3,
E2f2, E2f4, Ear3, Ebf4, Ebpl, Echdc3, Eci1, Ecpas, Edem2, Eef1a2, Eef1e1, Efcab5, Efhc1, Efna2, Egfl7, Egfl8, Ehbp1, Ehd3, Eif1, Eif1ax, Eif2b3, Eif2d, Eif2s1, Eif3b, Eif4a3,
Eif4e, Eif4ebp2, Eif5, Eif6, Ell, Elof1, Elovl2, Emc7, Eme1, Emilin2, Emp1, Endou, Eno3, Enpep, Enpp7, Ensa, Enthd1, Entpd4, Entrep3, Epb42, Epc2, Epcam, Epcip, Epha6, Ephx3,
Ephx4, Epn3, Epor, Eppk1, Epx, Erc2, Ercc6, Erich3, Erich4, Erln, Ermap, Ermard, Ermp1, Ern1, ERVFRD-1, Esd, Etnk1, Eva1b, Eva1c, Evi2b, Evi5l, Exoc3l2, Exoc8, Exosc1, Exosc4,
Ext2, Extl2, F12, F2rl1, Fa2h, Faap100, Fabp6, Fam110a, Fam131a, Fam13a, Fam167b, Fam169a, Fam177a, Fam180a, Fam181a, Fam187b, Fam222b, Fam234a, Fam234b, Fam3b, Fam3c, Fam53a, Fam89b, FAM90A19, Fam98a,
FAM9B, Fance, Fancm, Fastk, Fbl, Fbln7, Fbp1, Fbxl13, Fbxl2, Fbxl22, Fbxo4, Fbxo43, Fbxw20, Fcer1g, FCGR2C, Fcrlb, Fdx2, Fem1c, Fer1l6, Fgf23, Fgf4, Fgf7, Fgl1, Fhip1a, Fhip2b,
Fibcd1, Fitm2, Fkbp11, Fkbp1b, Fkbp4, Flcn, Flii, Flnb, Flrt1, Flt3l, Flvcr1, Fmn1, Fn3k, Fnbp4, Fndc11, Fndc9, Folh1, Foxb1, Foxc1, Foxd4, Foxh1, Fpr2, FRG2C, Frk, Frmpd3,
Fscn2, Fuca2, Fut7, Fut8, Fxyd1, Fyttd1, Fzd6, Fzr1, G3bp1, G6pc2, Gab2, Gab3, Gabarapl1, Gabpa, Gabra2, Gabrg1, Gabrg2, Gabrq, Gad2, Gadd45b, Gadl1, Gak, Gal3st1, Gal3st3, Galnt1,
Galnt12, Galnt14, Galnt15, Galnt18, Galnt6, Garin5b, Gatad1, Gbe1, Gbp2, Gbp6, Gcdh, Gcgr, Gcnt4, Gdf15, Gdf2, Gdnf, Gdpd1, Gdpd3, Gemin4, Get1, Gfer, Gfra4, Ggt5, Ggt6, Gid4,
Gimap5, Gimap8, Gk, Glmn, Glrx, Glrx3, Glt6d1, Glt8d1, Glt8d2, Glyctk, Gm14569, Gmeb1, Gmfb, Gmip, Gmnn, Gna15, Gnat1, Gnb1l, Gne, Gng13, Gnl2, Gnmt, Gnpda1, Gnpda2, Gorasp1,
Gosr2, Gp1bb, Gp2, Gp6, Gpa33, Gpam, Gpat4, Gpatch3, Gpc1, Gpd2, Gpihbp1, Gpnmb, Gpr137c, Gpr149, Gpr151, Gpr153, Gpr19, Gpr3, Gpr50, Gpr65, Gpr68, Gpr83, Gpr87, Gpr88, Gprc6a,
Gprin2, Gpx2, Gpx3, Gpx8, Gramd2b, Grb2, Grem2, Grhpr, Gria3, Grk1, Gsdma, Gsdmc, Gse1, Gsg1, Gstm1, Gstm3, Gstm4, Gstp1, Gsx2, Gtf2h5, Guca1b, Gucy2c, Guk1, Gusb, GYPE,
Gys1, Gys2, Gzmb, Gzmm, H2ab2, H2ac4, H2al3, H2bc13, H2bc18, H2bc4, H2BC5, H4C15, Hacd4, Haghl, Hamp, Hars1, Haspin, Haus7, Havcr1, Havcr2, HBA2, HBE1, Hc, HCAR3, Hcn4,
Hdac11, Hdac8, Heatr3, Heatr4, Heatr9, Hecw2, Helq, Helz2, Hemgn, Herc1, Herc4, Herpud1, Hes2, Hexa, Hfe, Hgd, Hgfac, Hid1, HLA-DRB5, Hmcn1, Hmga1, Hmox2, Hnrnpc, Hnrnpf, Hnrnpl,
Homer3, Homez, Hook2, Hook3, Hormad2, Hoxc8, Hoxd1, Hoxd11, Hoxd9, Hp1bp3, Hpgd, Hpse, Hr, Hs1bp3, Hs6st2, Hsd17b2, Hsd3b1, Hsd3b7, Hsh2d, Hsp90b1, Hspb7, Hus1b, Hypk, Ibtk, Ide,
Idi2, Ids, Ifi211, Ifit1bl2, Ifit3, Ifna7, Ifngr1, Ifnl2, Ift22, Ift52, Ift57, Ift70b, Igdcc3, Igsf1, Igsf9b, Iho1, Ikzf2, Il10, Il11, Il12a, Il13, Il17f, Il1r2, Il2, Il22,
Il22ra1, Il22ra2, Il23r, Il24, Il31ra, Il36b, Il4, Il4ra, Il7r, Il9, Il9r, Ilf2, Imp4, Impdh2, Inha, Inhca, Inka1, Inpp5d, Inpp5j, Insl5, Insyn2b, Intu, Ipo11, Ipo4, Iqcc,
Iqcf1, Iqcf6, Iqck, Iqcn, Iqsec1, Irak1, Irgc, Irgm1, Isca1, Isg20, Isl2, ISOC2, Itgb1, Itgb7, Itih6, Itln1, Itm2b, Jade1, Jmjd1c, Jpt2, Kansl1, Kat5, Kat6b, Kbtbd12, Kbtbd7,
Kcna10, Kcnc1, Kcnc2, Kcnf1, Kcng4, Kcnh4, Kcnh5, Kcnip1, Kcnj14, Kcnk2, Kcnk3, Kcnk7, Kcnn1, Kcns1, Kctd16, Kdm1b, Kdm4a, Kdm6a, KHDC1L, KIAA1755, Kics2, Kif17, Kif1a, Kif21a, Kif3a,
Kif3c, KIF4A, Kif5c, Kifc1, Kin, KIR2DL4, Kirrel1, Kiss1, Klc3, Klf17, Klhdc2, Klhl18, Klhl30, Klhl31, Klhl34, Klhl36, Klk1, Klk12, Klk6, Klk9, Klrb1, Klrc1, Klrg1, Kmt5b, Kndc1,
Kng1, Kpna1, Kpna2, Krt14, Krt222, Krt24, Krt26, Krt33a, Krt34, Krt4, Krt5, KRT6C, Krt80, Krt84, KRTAP10-11, Krtap11-1, KRTAP13-3, Krtap29-1, KRTAP4-12, KRTAP4-3, KRTAP4-5, Krtap5-2, Krtap7-1, Ksr1, Ky,
Kynu, Lactb, Lair1, Lalba, Lama4, Lamc2, Lamtor2, Lax1, Lce1m, Lcn2, Ldhc, Leap2, Lefty1, Lenep, Lfng, Lgals1, Lgals12, Lgals3, LGALS7B, Lgalsl, Lgsn, Lhx2, Lias, LILRB5, Lim2,
Lima1, Limk2, Lin7a, Lin7b, Lin9, Lipc, Lipm, Lix1, Lix1l, Lmbr1, Lmo4, LOC102724652, LOC107987479, LOC112694756, Lonp1, Lox, Loxl3, Lpar2, Lpin3, Lpo, Lrcol1, Lrig1, Lrig3, Lrpprc, Lrrc14,
Lrrc26, Lrrc3b, Lrrc57, Lrrc7, Lrrc74a, Lrrc75a, Lrrc8e, Lrrn3, Lrrn4cl, Lsg1, Lsmem2, Ltbp3, Ltf, Ltk, Ly6e, Ly6g6f, Ly6k, Ly6l, LY6S, Lypd1, Lypd2, Lypd3, Lyrm7, Lztr1, Mab21l4,
Mad1l1, Mad2l1bp, Maff, Magea10, Mageb2, Mageb6-ps, Majin, Map10, Map2k1, Map3k3, Map4k2, Mapk1ip1l, Mapk3, Mapk8ip3, Mapkap1, Mapre2, Mars2, Mavs, Pcm1, Mbd4, Mboat2, Mbtps2, Mc1r, Mcc, Mchr1,
Mcoln3, Mctp2, Mcub, Mdc1, Mdga1, Mef2b, Meioc, Memo1, Metap1, Metap2, Mettl13, Mettl5, Mettl6, Mfge8, Mfhas1, Mfn2, Mgat4b, Mgat5, Mia3, Micall1, Micall2, Midn, Minar2, Mindy4, Minpp1,
Mios, Mipep, Mis18a, Misp3, Mlec, Mlxipl, Mmab, Mmachc, Mmgt1, Mmp12, Mmp13, Mmp16, Mmp3, Mmp7, Mnmip1, Mocos, Mocs1, Mocs2, MORC2, Mpc1, Mpeg1, Mpg, Mpp3, Mpp4, Mpz,
Mrc2, Mrgprd, Mrgpre, Mrgprf, Mrgprx1, Mroh2a, Mrpl13, Mrpl16, Mrpl18, Mrpl30, Mrpl4, Mrpl40, Mrpl41, Mrpl51, Mrps18a, Mrps18c, Mrps2, Mrps21, Mrtfb, Ms4a18, MS4A6A, Ms4a8a, Msantd5, Msh4, Msl1,
Msmb, Msra, Mstn, Mtarc2, Mtch1, Mtcl3, Mthfd1l, Mtln, Mtnr1a, MUC3B, Mug2, Mvk, Mvp, Myadm, Mybpc1, Mybph, Mybphl, Myf5, Myg1, Myh15, Myh8, Myl9, Myo15b, Myo1e, Myo3b,
Myo7b, Myorg, Myoz2, Myrip, Myt1, Naa60, Naaladl1, Naf1, Nagk, Nanos2, Nanos3, Nanp, Nap1l2, Nars2, Nat8l, Nav2, Ncbp2, Ncbp2as2, Ncln, Ncoa3, Ncr1, Ndn, Ndst2, Ndufa10, Ndufa2,
Ndufab1, Ndufaf4, Ndufb6, Necab1, Neil1, Neil2, Neto2, Nfam1, Nfasc, Nfkbil1, Nhlrc1, Nhlrc4, Nhsl3, Nicol1, Ninl, Nkiras1, Nkx2-3, Nkx6-3, NLGN4Y, Nlrc3, Nlrc4, Nlrc5, Nlrp1a, Nlrp2, Nlrp4e,
Nlrp6, Nlrp9b, Nme7, Nmnat2, Nms, Nmu, Nmur1, Nmur2, Nnmt, Nnt, Nodal, Nol6, NOMO3, Notch1, Npb, Npdc1, Nppb, Npr2, Nprl3, Npvf, Nr1d1, Nrbf2, Nrde2, Nrros, Nsmaf,
Nsmce2, Nsun3, Nsun5, Nt5c, Nt5dc3, Ntn3, Ntrk1, Ntrk2, Nuak1, Nub1, Nudt1, Nudt11, Nudt16, Nudt19, Nup155, Nup210l, Nup214, Nup43, Nup50, Nupr1, Nutf2, Nxph3, Oas1b, Oas2, Oas3,
Oaz2, Obp2b, Ocel1, Odad4, Ola1, Olfm1, Olfm3, Olfml1, Olr1, Opa3, Opn4, Oprd1, Oprl1, Or10a2, Or10a3, Or10ad1, OR10AG1, Or10c1, Or10g3, Or10g9, OR10H2, Or10q1, Or11h4, Or11h7, OR14A2,
OR14C36, OR1A2, Or1d2, OR2A1, Or2a14, Or2a5, Or2ag2, OR2AJ1, Or2at4, Or2d2, Or2h1, Or2l13, OR2T5, Or2v2, Or3a1, OR4A16, Or4b1, Or4c12, Or4c15, OR4C45, OR4C46, OR4C6, Or4e1, Or4f17, Or4k1,
Or4k15, OR4X2, Or51b6, Or51g2, Or51i2, Or51s1, OR51T1, Or52b2, Or52b6, Or52d1, Or52e4, Or52l1, Or52m1, Or52n2, OR5AC2, Or5al1, Or5an1, Or5ar1, Or5b3, Or5d18, OR5H15, OR5K2, Or5m11, OR5P2, OR5P3,
OR5T3, Or6b3, Or6c70, Or6k3, OR7A17, OR7D4, OR7E24, OR7G1, OR7G2, OR7G3, Or8b12, Or8d1, OR8G5, OR8H3, Or8i2, Or8k3, Or9k2, Orc6, Orm2, Ormdl1, Oser1, Otol1, Otop2, Otos, Otud1,
Otud6b, Ovch2, Oxct2a, Oxnad1, P2ry1, P2ry2, P2ry6, Pabir2, Pacrg, Pacsin1, Padi4, Padi6, Pagr1a, Pals1, Panx3, Parg, Pate3, Pbld1, Pcare, Pcbd2, Pcbp1, Pcbp2, Pcdh1, Pcdh15, Pcdh17,
Pcdh18, Pcdha4, Pcdha6, Pcdha9, Pcdhb13, Pcdhb16, Pcdhb5, Pcdhb6, Pcdhga7, Pced1a, Pck1, Pck2, Pclo, Pcnx2, Pcyt1a, Pcyt1b, Pdap1, Pde4b, Pde4c, Pde4d, Pde5a, Pde6b, Pde6c, Pde6g, Pde9a,
Pdha2, Pdhx, Pdia2, Pdia3, Pdia6, Pdpk1, Pdpn, Pdzd7, Pdzk1, Peds1, Peg3, Pemt, Pepd, Per1, Percc1, Pfdn1, Pfdn5, Pfn3, Pgam5, Pglyrp3, Phc3, Phf11, Phf20l1, Phgdh, Phldb1,
Phykpl, Pi4ka, Pid1, Pidd1, Pigbos1, Pigh, Pigq, Pih1d1, Pik3r6, Pikfyve, Pip5k1b, Pitpna, Pitpnm2, Pitrm1, Pkd1l2, Pkd1l3, Pkhd1l1, Pla2g10, Pla2g2e, Pla2g2f, Pla2g3, Pla2g4a, Pla2g4d, Pla2g5, Pla2g6,
Plaa, Plaat1, Plaat5, Plac1, Plcb4, Pld3, Plekhb2, Plekhg4, Plekhg5, Plk4, Plpbp, Plpp4, Plpp6, Plpp7, Plppr1, Plppr3, Plscr1, Plscr3, Plxna3, Plxnb3, Pms1, Pms2, Pnkd, Pnliprp2, Pnma2,
Pnoc, Pnpo, Pnrc1, Pogz, Poldip2, Pole4, Polr1f, POLR2J3, Polr3e, Pomp, Pot1a, Potefam1, Pou1f1, Pou2af2, Pou2af3, Pou5f1, Ppbp, Ppfia1, Ppp1r14a, Ppp1r15b, Ppp1r16a, PPP1R2B, Ppp4r3c1, Ppp4r4, Ppp6r1,
Ppy, PRAMEF7, Prdm14, Prdx1, Prdx2, Prdx5, Prelid1, Prepl, Prima1, Prkar1a, Prkcg, Pkd1, Prkdc, Prkn, Prl, Prlh, Prlhr, Prmt5, Prnp, Procr, Prpf18, Prpf4, Prph2, Prps1l1, Prps2,
Prr11, Prr15, Prr16, PRR23B, Prr5, Prrg3, Prrg4, Prrt1b, Prss2, Prss37, Prss51, Prss54, Psapl1, Psd3, Psma1, Psma6, Psmc3ip, Psmd11, Psmd2, Psmd7, Psme2, Psrc1, Pstpip1, Pstpip2, Ptafr,
Ptchd1, Pter, Ptges, Pgf, Ptgfrn, Ptgir, Ptgs2, Pth1r, Pthlh, Ptk6, Ptpn2, Ptpre, Ptprh, Ptrh1, Ptrh2, Pus1, Pvr, Pvrig, Pwp1, PWWP4, Pmp22, Pxmp4, Pycr2, Pzp2, Qrsl1,
Qtman, Rab1a, Rab27a, Rab27b, Rab3c, Rab43, Rabepk, Raet1e, Rag2, Ralgapa2, Ranbp1, Rap2b, Rapsn, Rarg, RASA4B, Rassf3, Rassf6, Rbbp8, Rbck1, Rbfox1, Rbm12b1, Rbm24, Rbm26, Rbm5, Rbm8a,
Rbms3, RBMY1D, Rbp3, Rbpj, Rcbtb2, Rcn3, Rdh13, Rdh16, Rec114, Recql4, Reep4, REG1A, REG1B, Rell1, Rem1, Renbp, Retnlb, Rex1bd, Rexo2, Rfc5, Rfxank, Rgsl1, Rhobtb1, Rhod, Rhot2,
Rhpn1, Riiad1, Rimbp2, Rin1, Rint1, Ripk3, Ripor2, Ripply1, Rlig1, Rln3, Rmdn1, Rmdn3, Rnase4, Rnase9, Rnaseh2a, Rnasek, Rnf112, RNF113A, Rnf121, Rnf125, Rnf133, Rnf138, Rnf152, Rnf168, Rnf182,
Rnf183, Rnf19a, Rnf26, Rnf7, Rnft1, Rnls, Robo1, Rock2, Rora, Ros1, Rpa3, Rpl14, Rpl15, Rpl22, Rpl22l1, Rpl29, Rpl3, Rpl36, Rpl36al, Rpl8, Rpp38, Rprd1b, Rps16, Rps20, Rps21,
Rps6kc1, Rps6kl1, Rpsa, Rpusd3, Rraga, Rrh, Rsbn1l, Rsph1, Rsu1, Rtl8c, Rtn4ip1, Rtn4r, Rtp1, Rtp4, Rufy1, Runx3, Rusc1, Rusf1, Rwdd3, Rxfp4, S100a14, S100a3, S100a8, S100a9, S100b,
Sac3d1, Sall2, Samd11, Samd5, Samtor, Sap18, Sap30bp, Sash3, Sass6, Scaf1, Scaf8, Scarb2, Sccpdh, Scg2, SCGB1D1, SCGB2A1, Scly, Scn1b, Scn2a, Scn3b, Scn4a, Scnn1g, Sco2, Scyl3, Sdad1,
Sdc3, Sdcbp2, Sdhaf2, Sdr42e1, Sdr42e2, Sdr9c7, Sec14l3, Sec16b, Sec23ip, Sectm1b, Sele, Selenop, Sema3e, Senp2, Senp3, Sephs2, Serac1, SERHL2, SERPINA1, Serpina12, SERPINA3, Serpina6, Serpina9, SERPINB1, SERPINB3,
Serpinb6a, Serpinb9, Serpind1, Sfi1, Sfta2, Sftpb, Sfxn5, Sgca, Sgk3, Sgms2, Sh2d1b1, Sh2d3c, Sh2d4b, Sh2d5, Sh2d7, Sh3bgrl, Sh3d19, Shcbp1, Shisa6, Shoc1, Shprh, Shroom4, Sirpb1a, Sirt1, Six5,
Ski, Skor2, Slamf8, Slc12a9, Slc13a3, Slc15a3, Slc16a12, Slc16a2, Slc16a3, Slc17a2, Slc17a3, Slc1a7, Slc22a13, SLC22A9, Slc23a1, Slc23a3, Slc24a1, Slc24a4, Slc24a5, Slc25a13, Slc25a16, Slc25a22, Slc25a37, SLC25A52, Slc27a2,
Slc28a2, Slc29a3, Slc30a1, Slc30a4, Slc30a7, Slc31a2, Slc35d3, Slc35e4, Slc37a4, Slc38a1, Slc38a3, Slc39a10, Slc39a9, Slc3a1, Slc44a2, Slc45a4, Slc47a1, Slc48a1, Slc49a3, Slc51b, Slc5a10, Slc5a11, SLC5A4, Slc5a9, SLC60A2,
Slc68a1, Slc6a11, Slc6a15, Slc6a16, Slc6a20b, Slc7a11, Slc7a3, Slc8a1, Slc9a7, SLCO1A2, Slco4c1, SLCO6A1, SLFN11, SLFN12L, Sltm, Slurp1, Smap1, Smarca2, Smarca4, Smco3, Smim1, Smim13, Smim20, Smim23, Smim32,
Smim33, Smim34, Smim35, Smim38, Smim39, Smim40, Smim44, SMIM47, Smim7, Smox, Smpx, Smu1, Smug1, Smyd2, Snap29, Snap47, Snd1, Snrpa1, Snrpd3, Snx12, Snx16, Snx19, Snx32, Soat1, Soat2,
Sod3, Sox15, Sox18, Sox8, Sox9, Sp8, Spaca4, Spaca7, Spag6, Spam1, Spata13, Spata17, Spata3, SPATA31F1, Spata31h1, Spata46, Spc25, Spcs3, Spdl1, Spdya, SPDYE21, Spice1, SPIN2B, Spink1, Spink4,
Spink8, SPINK9, Spint4, Spmap2, Spmip11, Spns1, Spop, Spout1, Sppl2a, Sprr4, Sprtn, Spry4, Sptlc2, Spx, Srcap, Srebf1, Srek1ip1, Srgap2, Srp54a, Srpk1, Srpk2, Srsf1, Srxn1, Ss18l2, Ssb,
Sspn, Sstr2, Sstr5, SSX4B, ST20-MTHFS, St3gal2, St3gal3, St3gal4, St6galnac6, Stab2, Stard10, Stat1, Stc1, STEAP1B, Stil, Stimate, Stk24, Stk25, Stk4, Stk40, Stmn2, Ston1, Stox1, Stra6, Strada,
Sts, Stt3a, Stx11, Stx19, Stx1a, Stx5a, Styk1, Styx, Sucla2, Sulf2, SULT1C4, Sult2a1, Suz12, Sybu, Sycp2, Sycp3, Syngap1, Syngr1, Synj2bp, Synpo2l, Syt12, Syt14, Syt8, Sytl1, Taar1,
TAAR8, Tacr1, Taf3, Taf6, Taf7l, Taf9, Tafa2, Tafa4, Tafazzin, Tagap, Taldo1, Tank, Taok3, Tarm1, Tas1r1, TAS2R1, TAS2R10, TAS2R13, Tas2r138, TAS2R14, TAS2R16, Tbc1d19, Tbk1, Tbl3, Tbpl2,
Tbx2, Tbx21, Tbx4, Tbxa2r, Tcf12, Tcf20, Tchhl1, TCL1B, Tcn2, Tdrd3, Tdrd7, Tdrkh, Tecr, Tek, Tekt4, Tekt5, Telo2, Tesc, Tex13d, Tex19.1, Tex36, Tex44, Tex50, Tfam, Tfap4,
Tgfbi, Tgfbr2, Tgoln2, Thap3, Thbs1, Thra, Thsd8, Timm10, Timm13, Timm22, TIMM23B, Timp3, Timp4, Tinag, Tinagl1, Tjap1, Tjp2, Tle5, Tlk2, Tm4sf19, Tm4sf4, Tm6sf1, Tmc2, Tmc6, Tmc8,
Tmem107, Tmem119, Tmem121, Tmem125, Tmem154, Tmem160, Tmem167, Tmem175, Tmem190, Tmem200b, Tmem204, Tmem219, Tmem225, Tmem238l, Tmem245, Tmem255b, Tmem270, Tmem273, Tmem275, Tmem37, Tmem52, Tmem54, Tmem63c, Tmem68, Tmem74b,
Tmem92, Tmt1a, Tnfaip6, TNFRSF10D, Tnfrsf1a, Tnfrsf25, Tnfrsf4, Tnfsf12, Tnfsf13, Tnfsf13b, Tnip2, Tnip3, Tnks2, Tnni3, Tnp2, Tnr, Tnrc6b, Toe1, Togaram2, Tomm6, Tomm70a, Tor1aip2, Tor4a, Tpcn1, Tpd52,
Tph2, Tpm4, Tppp2, Tppp3, Tpsb2, Tpte, Tradd, Traf3, Traf6, Tram1, Trappc14, Trappc6a, Trappc9, Trdn, Trem2, Trex2, Trim2, Trim32, Trim38, Trim5, Trim69, Trit1, Trmt13, Trmt2a, Trmt9b,
Trmu, Trp53i11, Trp53rkb, Trpm2, Trpv2, Trrap, Tsbp1, Tsc22d4, Tsen34, Tshr, Tsnax, Tspan10, Tspan11, Tspan14, Tspan17, Tspan32, Tsr1, Ttc1, Ttc16, Ttc21a, Ttc34, Ttc38, Ttc39a, Ttc39c, Ttc8,
Tti1, Ttl, Ttll2, Ttpal, Ttr, Tub, Tuba1b, Tubb4a, Tubgcp3, Tug1, Tulp1, Tut1, Txlnb, Txn2, Txnl4a, Txnrd3, Tyk2, Tyw2, Uba3, Uba7, Ubap1l, Ubash3b, Ubb, Ubc, Ube2d3,
Ube2e2, Ube2e3, Ube2j2, Ube2m, Ube2s, Ube2z, Ube4b, Ubl4b, Ubn2, Ubp1, Ubqlnl, Ubr1, Uckl1, Ucma, Ufl1, Ugt1a1, UGT1A3, Ugt1a7c, Uhmk1, Umad1, Unc93a, Upk1b, Uqcc6, Uqcrb, Usp2,
Usp20, Usp28, Usp29, Usp30, Usp5, Usp50, Usp6nl, Usp7, Utp25, Vac14, Vamp1, Vamp5, Vasn, Vat1l, Vav1, Vbp1, Vcpkmt, Vdac2, Vegfd, Vgll4, Vim, Vkorc1, Vma12, Vma21, Vma22,
Vmp1, VN1R4, VN1R5, Vpreb1a, Vps16, Vps18, Vps25, Vps35, Vps37c, Vps72, Vrk3, Vsir, Vta1, Vtcn1, Vwc2, Was, WASHC2C, Washc5, Wbp2, Wdfy4, Wdr11, Wdr47, Wdr49, Wdr64, Wdr75,
Wdr82, Wfikkn2, Wnt10a, Wnt2b, Wnt7b, Wnt8a, Wrn, Xaf1, Xpo4, Xpo6, Xrcc4, Xrn1, Xrn2, Ydjc, Yif1a, Yipf4, Yipf6, Yipf7, Ywhaz, YY1AP1, Zbtb12, Zc3h6, Zc3hc1, Zdhhc11, Zdhhc16,
Zfand2a, Zfand2b, Zfand4, Zfp148, Zfp212, Zfp239, Zfp385c, Zfp541, Zfp551, Zfp583, Zfp592, Zfp641, Zfp647, Zfp740, Zfp770, Zfp830, Zfpl1, Zfyve9, Zhx1, Zik1, Zmat4, Zmat5, Zmynd10, ZNF226, ZNF23,
ZNF233, ZNF282, ZNF286A, ZNF324B, ZNF34, ZNF358, ZNF398, ZNF429, ZNF449, ZNF45, ZNF519, ZNF561, ZNF570, ZNF605, ZNF724, ZNF780A, ZNF845, ZNF892, Zp3, Zrsr2, Zswim3, Zswim4, Zw10, Zwint
